microRNA set: platelet morphogenesis (GO:0036344)
Species: Homo sapiens
Database: miEAA, GO Annotations indirect mature

microRNAs (6):
hsa-miR-1-3p, hsa-miR-16-5p, hsa-miR-193b-3p, hsa-miR-218-5p, hsa-miR-615-3p, hsa-miR-93-3p
